Gene set: hatching variant WBPhenotype:0000048
Species: Caenorhabditis elegans
Database: WormEnrichr library Phenotypes WormBase 2018
Set type: genes associated with a phenotype

Genes (21):
ama-1 C36B1.14 daao-1 ddo-1 ddo-2 ddo-3 emb-9 ftt-2 let-2 mei-2 oma-1 oma-2 par-5 ppfr-1 rpb-11 rpb-2 rpb-3 rpb-7 rpb-8 ula-1 Y54E10BR.2
